ER stress response variant
Caenorhabditis elegans, WormBase phenotype annotations

Animals exhibit variations in their response to the presence of unfolded proteins in the endoplasmic reticulum (ER) or to other ER-related stressors compared to control.

Identifier: WBPhenotype:0001485
Synonyms: endoplasmic reticulum stress response abnormal; ER stress response abnormal
Parent terms: is a cell stress response variant
Child terms with annotated genes: ER stress resistant (3)

Genes whose perturbation gives this phenotype (29):
- smut-1 (Synthetic MUTator): (allele) WBPaper00026928
- blmp-1 (B lymphocyte-induced maturation protein 1 homolog): (RNAi) WBPaper00056441
- metl-5 (rRNA N(6)-adenosine-methyltransferase metl-5): (allele) WBPaper00060820
- 21ur-466 (ncRNA): (allele) WBPaper00051473
- 21ur-8262 (ncRNA): (allele) WBPaper00051473
- smg-4 (UPF3 domain-containing protein): (allele) WBPaper00041065
- manf-1 (Mesencephalic astrocyte-derived neurotrophic factor homolog): (allele) WBPaper00055101
- icd-1 (Transcription factor BTF3 homolog): (RNAi) WBPaper00057123
- smg-6 (PIN domain-containing protein;PINc domain-containing protein): (allele) WBPaper00041065
- vit-1 (Vitellogenin-1): (allele) WBPaper00051305
- 21ur-491 (ncRNA): (allele) WBPaper00051473
- mdt-15 (Mediator of RNA polymerase II transcription subunit 15): (allele) WBPaper00045290; (RNAi) WBPaper00045290
- skn-1 (BZIP domain-containing protein;Protein skinhead-1): (RNAi) WBPaper00048417
- sgk-1 (Serine/threonine-protein kinase sgk-1): (allele) WBPaper00047001
- mogs-1 (Mannosyl-oligosaccharide glucosidase): (RNAi) WBPaper00042571
- jamp-1 (JNK1/MAPK8-associated membrane protein homolog): (allele) WBPaper00032177
- xbp-1 (X-box-binding protein 1): (allele) WBPaper00005432; (RNAi) WBPaper00036413
- 21ur-7395 (ncRNA): (allele) WBPaper00051473
- paqr-3 (Progestin and AdipoQ Receptor family): (allele) WBPaper00051473
- fat-6 (Delta(9)-fatty-acid desaturase fat-6): (RNAi) WBPaper00045290
- smg-1 (Serine/threonine-protein kinase smg-1): (allele) WBPaper00041065
- paqr-2 (Adiponectin receptor protein): (allele) WBPaper00051473
- ire-1 (Serine/threonine-protein kinase;non-specific serine/threonine protein kinase): (RNAi) WBPaper00048417
- cnx-1 (Calnexin): (allele) WBPaper00026928
- hut-1 (UAA transporter): (allele) WBPaper00032977
- paqr-1 (Adiponectin receptor protein 1;Progestin and adipoQ receptor-like protein 1): (allele) WBPaper00051473
- 21ur-8062 (ncRNA): (allele) WBPaper00051473
- sams-1 (putative S-adenosylmethionine synthase 1): (RNAi) WBPaper00045290
- crt-1 (Calreticulin): (allele) WBPaper00026928

Further genes annotated to more specific terms (3):
odr-8, cdkr-3, uba-5
